Organism: Macaca mulatta
Source: Gene Ontology annotations
Aspect: biological process
Evidence codes: IBA biological aspect of ancestor; IEA electronic annotation

Genes annotated directly (1):
- LCT (lactase): involved in, IBA; IEA

GO term: cellobiose catabolic process
The chemical reactions and pathways resulting in the breakdown of a cellobiose.
Identifier: GO:2000892
Synonyms: cellobiose catabolism
Parent terms: is a disaccharide catabolic process; is a cellobiose metabolic process
